# Wnt signaling pathway, calcium modulating pathway

Organism: Macaca mulatta
Source: Gene Ontology annotations
Aspect: biological process
Evidence codes: IEA electronic annotation

A type of non-canonical Wnt signaling in which Wnt binding to its receptor on the surface of a target cell leads to an increase in intracellular calcium and activation of protein kinase C (PKC).

Genes annotated directly (2):
- WNT5A (Wnt family member 5A): involved in, IEA
- FZD4 (frizzled class receptor 4): involved in, IEA

Identifier: GO:0007223
Synonyms: Wnt receptor signaling pathway, calcium modulating pathway; Wnt-activated signaling pathway, calcium modulating pathway
Parent terms: is a non-canonical Wnt signaling pathway
